Disease: MEND syndrome
Species: Homo sapiens
Database: Alliance of Genome Resources disease annotations
Description: A lipid metabolism disorder characterized by a defect in sterol biosynthesis that results in variable features including intellectual disability, short stature, scoliosis, digital abnormalities, cataracts, and dermatologic abnormalities that has material basis in hemizygous mutation in EBP on chromosome Xp11.23.
Identifier: DOID:0111865
Synonyms: EBP-related condition; male EBP disorder with neurological defects; male EBP disorder with neurologic defects; MEND
Parent terms: is a X-linked recessive disease; is a intellectual disability; is a steroid inherited metabolic disorder; is a syndrome; is a lipid metabolism disorder
Evidence codes: IAGP association of genotype and phenotype

Associated genes (1):
- EBP (EBP cholestenol delta-isomerase): implicated, IAGP
